Module: M14.81 Platelet
Species: Homo sapiens
Database: BloodGen3 blood transcription modules
Module aggregate: A31
Method: co-expression across 16 blood transcriptome conditions

Genes (14):
- CD9 (CD9 molecule)
- CXCR2P1 (C-X-C motif chemokine receptor 2 pseudogene 1)
- DAB2 (DAB adaptor protein 2)
- ENDOD1 (endonuclease domain containing 1)
- FRMD3 (FERM domain containing 3)
- LINC01011 (long independently transcribed non-coding RNA 1011)
- LOC645128
- LOC653635
- MCUR1 (mitochondrial calcium uniporter regulator 1)
- MEIS1 (Meis homeobox 1)
- MGC13005
- TPM1 (tropomyosin 1)
- TSC22D1 (TSC22 domain family member 1)
- TUBA3D (tubulin alpha 3d)
